Organism: Homo sapiens
Source: GTRD 20.06 (part 3 of 7)
Method: at least one ChIP-seq meta-cluster of the factor in the promoter, -1000 to +100 bp from the transcription start site

Bound genes, continued:
INHBA BAG2 RNU6-120P DGKD BAZ1A AC024475.1 DAB2IP PTPN18 LINC00837 RPL26 NACC2 HMCES LRPAP1 DOT1L FAM151B-DT ABCC1 BHLHE40-AS1 HPS3 PLOD3 AL590483.2 SLC9A6 ENSG00000230098 VBP1 EWSR1 SRP9
P4HTM SCD CD27-AS1 ZDHHC8 HCRTR2 ENSG00000238287 FHOD3 HOXA3 HAUS7 ALDH1L2 RIN1 ENSG00000270681 GTF3C2-AS2 NDUFAF3 MRPS9 TICAM2 POLR3DP1 WASF3 NLRC5 H1-9P SAYSD1 ENSG00000122043 MIR194-2HG VWCE PRKAB2
ENSG00000241690 SAA1 SPCS3-AS1 RSPH1 ZNF524 AL354984.1 EFNA3 PSMG4 CRYL1 ENSG00000182057 LOC400748 SH2D3C FOXN3 PMF1-BGLAP DPY19L2P2 ZFX-AS1 SRR PGAP2 AC010504.1 SMC4 ENSG00000231346 WFDC5 ENSG00000229658 MALSU1 FXYD5
NAA80 ENSG00000279119 ENSG00000205794 LINC01511 ERC2 DTYMK DNTTIP1 RHBDD3 PBRM1 ENSG00000253618 HES7 LINC02412 ENSG00000272677 AC025048.1 ENSG00000240477 TRIAP1 OSCP1 FAM89B ALK SLC2A1-DT GRAMD2B ENSG00000181977 HIGD1A SCOC H1-8
CDK2 ONECUT2 ENSG00000236677 KRT222 USP10 MRPL20-AS1 S100A3 STN1 SLC25A11 LINC01098 ERICH1 ENSG00000253549 RASSF9 CHCHD5 IL5 KLHDC3 ATP13A4 CRNKL1 ENSG00000251552 ADSS1 ANKRD34A IGFLR1 TMEM8B EPDR1 TTLL11
WARS2 PTPDC1 HCG15 ENSG00000225975 PXN-AS1 NLGN3 SLC25A42 WDCP AP1S3 AC022188.1 PSMB6 SPTBN2 MRPL57 DNAI2 LXN BAZ2B-AS1 CACFD1 CCDC28B NEIL2 FLT1 ANXA4 SH3RF2 CCDC12 P3H1 LOC107984643
ENSG00000225813 FANCI ENSG00000232789 KCNA6 HDX CHD7 BHLHE40 DNAL1 AC009309.1 PYCR3 ST6GALNAC6 P3H3 SEC61G SNORD95 GRIP2 MIR657 EDRF1-DT LINC01960 MPZL1 PGAM1P5 ST8SIA5-DT CENPL AC008763.1 EPIC1 TMEM134
CAPN7 TCF7 COLGALT2 F5 APMAP ST8SIA5 ZNF425 LOC105378482 RAPGEFL1 ARID5B ELL2 MIR5197 ZNF215 ARHGAP26 MIR6767 NGLY1 ENSG00000251593 LOC613206 LIN37 KIAA0232 KRABD3 IMPDH2 RHOA GSPT1 AGGF1P7
SSR4 LOC124902752 SELENOS PMS2CL ENSG00000280129 EHD1 MPP2 CRB3P1 CMPK1 RGS22 CALCOCO1 CACNA1S MX2 RFTN1 ATP6V1B1 POLR2K ENSG00000267751 ATAD2B FSAF1 IGLV6-57 CABLES2 ZNF583 LRWD1 AC104187.1 ENSG00000250061
RHBG RFC2 MIR6500 ENSG00000270136 KATNBL1P5 SENP1 CACNG4 ENSG00000228814 TULP1 CFAP74 EIF2S3 SAMHD1 SLC12A2 IRAK4 ZFYVE1 TIPE3 TMEM184B VAMP2 ASCC2 S1PR1 AC005180.2 VWDE ENSG00000230097 BBS2 CARMIL2
ATP8B4 USP9X ENSG00000212789 EMB RHOBTB2 CNIH3-AS2 MTFR1 DRG1 LINC01978 AK2 MADD OLFML2B ADAMTS6 SMG5 ENSG00000254678 GNB5 MTND3P13 EIF3F TMEM150A HYCC2 EYA2-AS1 DR1 CDYL2 ENSG00000266296 CCER2
MEF2C-AS2 FOXL1 LRP10 AL355310.3 BACC1 VPS13C MTND4LP14 MOB3B UBE2J1 SLC4A10 TRMT61A NDUFA12 ENSG00000279011 AC103702.1 ENTPD6 ARHGAP5 CDK3 IL11 GPSM1 AC127002.2 EMC7 SNX5 EME1 TTC13 RPS7P1
CHAC1 PIM1 DNM1L TMEM41A ARIH2 PSMD6 GPR176 LERFS ASPA NEDD8-MDP1 MNT UPP1 ENSG00000256594 RNA5SP528 COPS5 CASR PIF1 LINC02210-CRHR1 AC135050.1 SMAD4 PRSS27 AL050402.1 LOC124904522 ZNF502 HSPA6
OPRL1 LINC02569 FZD2 LRATD1 LONP1 TUBG1P ZCCHC8 TTC39A APPL1 USP51 AC024619.1 FZR1 CLDN7 SRRM3 BORCS8 METTL3 LINC01730 RPL23AP23 MIR4645 MCM4 KIF18B ETNK2 WDR44 ZMIZ2 PIK3R1
CSMD3 YWHAQ CCL5 TPD52 STAG3L3 CUTC CDK17 GALNS WDR5B-DT ENSG00000223986 RUSC2 ENSG00000186047 ZBTB25 FGD3 ZNF24 NEURL4 SH2D6 ENSG00000227175 ENSG00000253603 LOC105371574 AC139795.2 SH3GL3 ENSG00000267228 ENSG00000270705 SIX4
AC004920.1 GHRL ATP1A4 STPG1 BCL3 GCN1 LOXL1 SUFU APCDD1 AL356055.1 SRD5A3-AS1 CEP120 DDX6 LOC105369167 ENSG00000180385 AC004520.1 YAP1-DT SMIM19 LINC02434 AC233701.1 AL353622.2 LINC01739 NRIP3-DT HMSD NDST1
SETDB2 COL25A1 SNORD2 ZNF670 MTA1 ENSG00000253695 CHST10 CHRNA2 ENSG00000262420 ENSG00000233008 NTRAS RN7SL346P CFAP57 DBT ENSG00000255254 TTC32 JMJD6 GADD45GIP1 PIK3R4 ENSG00000271490 ETNK1-DT ZZEF1 FAT4 ENSG00000268784 ENSG00000231881
OPA3 TCP11L2 ZFPM1 EPHB1 RDM1P5 LINC02381 SCAMP4 AKR1A1 RPH3AL TCF25 NCALD ACADM DNAJB5-DT AC018731.1 LINC01968 LOC100422300 OTOP2 RPL32 TLCD2 NDUFS1 WDR83OS PPP2R2A B4GAT1-DT AC018814.1 NDUFA9
WFDC3 CLK2 HEATR6 CENPS-CORT ENSG00000233766 EDARADD MIR4733HG BPNT1 COPG1 RSBN1 PNPT1 MIR6745 ENSG00000188365 LINC01607 APC TMEM216 ACOX2 ENSG00000229259 RAP1GAP KIAA1671 BROX C4orf51 ENSG00000229358 H2BC4 AQP11
PTPA EN1 PLEKHG5 MICB MATK GALNT14 INKA2 ENSG00000259577 NECTIN2 SIRPA MTUS1-DT MLXIPL AL645608.8 C19orf44 EIF2B4 ENSG00000228327 MPHOSPH9 JAGN1 SRSF1 PNPLA3 DCTN3 DOP1A NCK1 TLK1 NOX4
MUC1 PGGT1B ENSG00000230091 LINC01347 ANAPC5 SIN3A ST6GALNAC6-1 OXA1L-DT CCND2 C10orf90 COX7C PLBD1 ENSG00000270223 AL049796.1 AC010761.2 IFITM3P2 RNU6-821P CORO2B CARD10 AL139130.1 ENSG00000277748 RXYLT1 RNF146 VPS54 VPS18
COPS3 ENSG00000241529 STX6 CHD1L LUC7L NSUN2 KLK15 ENSG00000159216 GNA11 OTUD4 ENSG00000263627 ZFAND3 ENSG00000199975 SMIM20 AL627171.1 SNORD60 PCLAF MIR3621 NPTXR ENSG00000176882 GULP1 TNRC6A FGF1 TNFRSF11B SYNCRIP
ENSG00000241318 SIVA1 ATP2C1 ABI2 FERMT1 SLC38A2-AS1 TRAF4 MEMO1P4 PLEKHA2 ENSG00000229754 PIGG GLCCI1 CORO7-PAM16 HYOU1 KIF22 NME4 LINC00229 KCNH1 ZNF740 CNNM3 RGCC TRIM16 RWDD4 SEC14L3 ACSS3
EDEM1 SCAMP1-AS1 TENM2 LIPT1 LRP6 ARHGEF2 SMS ENSG00000256646 VEGFB SRA1 NUP62CL AL133304.3 PDX1 NCLN H2AC7 PRKCH TUBA1C ABITRAM ACSL1 ITGB8-AS1 RNU4-59P IGF1R TMEM53 CACNA2D2 ENSG00000233877
AL133255.1 LMO7 STIMATE-MUSTN1 NACC1 MIR3943 ASS1P9 DERL2 BICRA LOC105372705 AC104667.1 ENSG00000272086 LRRC40 RIPOR1 KCTD7 USP16 FN3KRP TIMM9 HCG9 UBE2K RPS2P20 WNT7B PXK ENSG00000259848 AC011389.2 CRLF3
SNORD96A SYT11 ACOX3 RAD50 CHRNB1 FARS2-AS1 TMEM198 PEBP1 ENSG00000260240 ENSG00000235616 ENSG00000242097 SYT9 YPEL5 LYRM2 OVGP1 FABP5P3 DAB2 LINC00570 GATM LOC105377134 MAP4K3-DT TUBB2BP1 ENSG00000265421 AC092634.4 CSTPP1
SMARCC2 MLXIP ELP3 EXPH5 HLF DHTKD1 ACTN3 LOC153910 KRT8P18 SNHG17 SLC1A2 RNA5SP456 ANGPT2 MMP25 SAT1-DT ANKRD55-AS1 GGA2 BCRP2 AP003396.3 ENSG00000249333 TSTD1 AQP7 CHID1 PDXP-DT ERG
RPGRIP1 ENSG00000267376 ENSG00000228823 SLFN5 IRAG1-AS1 CFAP298-TCP10L CALR3 SLC24A4 STK11IP KAT6B ZNF714 PELI3 PPP4C PPP4R1 MLKL BLCAP H2AC13 PITPNA-AS1 CHIC1 RRAGD AC013480.1 UNC79 ARHGAP29 MIR4458HG SULT1C2
TET1 LOC105372424 PPM1F TPK1 SPTSSB RTF1 FOXF2 LINC01970 ENSG00000280331 ENSG00000267779 VDAC1 MIR5700 ENSG00000244036 MCM9 CPB2-AS1 SCAMP1 ZFAND1 DONSON SMARCAD1-DT ENSG00000276087 SS18L1 MIR23B BNC2-AS1 TMEM170A CD3G
TMEM181 APBB1IP MAP1LC3B IGFBP1 AC026471.3 DEXI FAM20A ENSG00000282718 S1PR5 MAP3K11 SDCCAG8 RRM1 SYNE2 UTP15 EPHA10 SDC1 LOC105371597 DAPL1 GCC1 IRS2 EMD LOC124900198 EVA1A IL13RA1 SETD4
PSMC2 FBXO4 AK2P1 TRAPPC8 AC093904.1 ORC6 EIF3A SEMA4A KCNA3 ENSG00000269549 EP300-AS1 TTLL13 RPS4XP14 SOX3 CYS1 FAM234A FEM1B MIR100HG LRRC27 LAD1 BACE2 SFTPA1 ERBIN GRM7 FARSA
RNASEH2A DCAKD BSG PRDM5 ATP1B3 NRG4 ENSG00000215802 LINC01961 SOX14 STK33 ZMYND11 ME3 MED26 RCL1 ZNF770 SLC12A5 SPTLC2 DDX42 AC073263.2 GPT2 CDS1 LINC02777 AC021678.2 HPSE2 RARS2
CLK3 ENSG00000236857 DDX39A FBN3 RCHY1 ACTN1 GNG10 ZNF322 SFR1 DBNDD2 LYPD5 BNIP3L ENSG00000273015 HEY2 MVB12A UACA MCOLN1 WDFY2 MFAP4 VCF1 RTEL1P1 AS3MT RBM47 MIR1827 ENSG00000272822
ENSG00000276784 PTPRU FARS2 NTF3 ENSG00000216378 BMP2K-DT PAM16 PYCR1 ENSG00000283619 ENSG00000227742 OSR2 ADGRL3 MESD AL009181.1 TTC36-AS1 ZNF892 FLNA ZNF620 ENSG00000255933 IL10RA ENSG00000226767 RPS4XP11 AC008525.2 IFNLR1 ENSG00000204860
ENSG00000228056 ENSG00000235072 TIMP1 LOC100133225 TOR1A MYSM1 RIMKLB OLIG2 CLUHP3 LIX1L-AS1 RBMS3-AS3 AP1G1 AL035701.1 S100A11 RPS6P21 SLC9B1 CCDC107 GABRA2 LHX1-DT ARHGEF11 REEP6 SEC24A TAPT1 ENSG00000226557 SLC25A45
NUDT10 OSER1-DT ZMYND12 CASP8AP2 ZNF316 ENSG00000234575 INF2 CEP250 LINC00862 CDR2L ENSG00000255045 PCGF3-AS1 XPO1 PILRA ENSG00000261832 PLSCR3 LSM3 AP3M1 LGALS3BP TIPRL GEMIN2 SEMA6C ENSG00000267299 NT5C2 NRBP1
MND1 ENSG00000250202 ENSG00000226043 WDR13 TUBA4A AC008897.3 PLCG1 MIR5787 DCUN1D5 CDX2 CCDC87 HLTF AK7 SCGB1D4 RPL24 ENSG00000235238 HSPB9 MTCH2 PARP12 PHLDB2 STAP2 IL7R SNF8 WASHC3 PALMD
HOXC10 MYB GALR1 NET1 CEP170 POLR2C ENSG00000275589 ENSG00000269014 L3MBTL3 TMEM126A SULF1 SMAD3 DAZAP1 ZNF461 AC010913.1 ZNF813 ABCC12 ENSG00000250222 ENSG00000273062 AZIN2 LMO1 AC011518.1 IL17D SYNGR1 CDK16
KIF11 ASB1 FAS ENSG00000226803 MAK16 THRAP3P1 AC092720.1 SACK1F HTD2 ZNF649-AS1 FCSK CAMKV AGO2 C2CD4A GPR137C RNU6-605P IRF2BPL ACTBL2 MLLT6 VARS2 SLC22A7 RAMP1 RUVBL1-AS1 NIFKP5 SIL1
ITLN1 PPID TJP3 MRE11 ENSG00000254483 C2 ENSG00000268595 LMBR1L UBE2Z AC063976.1 DMRT2 TMEM63A ENSG00000257355 SPEF1 PSD3 TNPO1 ENSG00000237021 CENPBD1P ACVRL1 TNPO3 TNFRSF8 PRPF38B ILRUN NSMCE1 PTPRJ
MIR3678 ARHGEF33 COX5A MIR7974 ENSG00000272250 RMRP LOC102724323 ENSG00000272692 LINC01016 SSTR5 SLC43A3 KCNIP1 PITX1-AS1 CTNS TMEM38B CYP4F3 ENSG00000272172 ACTR1A UGT3A2 RASSF7 FNBP4 RNASEH2C TMEM229B AC110285.2 MALRD1
RYK ENSG00000275198 NAAA TRAPPC2 GSX1 PPARD AC005256.1 GABARAPL2 AL138963.1 ENSG00000280607 ENSG00000277129 GTF2A1-AS1 LYPLAL1-DT MOG MED19 USP46 HSPB1 RAB3D STT3B ENSG00000226356 AL035420.3 FBXL19 PATL1-DT CFLAR AP005432.2
ENSG00000229666 NOL7 AC051619.8 AC008686.1 AL513211.1 KIF6 PRMT2IP COMMD2 ENSG00000223599 KCNJ5 FLT3 FTSJ3 MCF2L2 C6orf47 CENPI INAFM2 FAM107B ENSG00000228350 RUMY2 ENSG00000257830 ENSG00000258704 ZNF845 NDST2 ZC3H6 RPS29
BBLN C3orf38 MSN MED9 TNS2-AS1 STK4-DT ZNF107 KRT80 TRIM3 BUD13-DT ZMAT2 SLC35E1 EZR-AS1 ARHGEF7 PLPP2 IGF2R MIR6783 UBR2 ENSG00000237456 DLAT CUTA DNAAF3 ENSG00000224430 UBQLN1 ZNF112
ENSG00000270799 LMNTD1 LOC124900269 AMPD3 ZNF271P KCTD9 ENSG00000279631 EI24 RAB7A MUC5AC WDR31 ENSG00000270435 KRT8P31 ENSG00000231726 ERH FNBP1L AC100788.1 ENSG00000232098 PAX6 SLC25A32 CEP43 AC090358.1 CFAP157 AC087741.1 CLEC9A
LOC100420800 RTRAF MIR103A2 NAB2 ENSG00000228616 ZNF700 TSHZ1 CCNH LOC124900212 ENSG00000263307 C19orf38 LOC100421330 TMEM108 DET1 FBN2 RN7SKP110 RN7SL688P SLC35A2 ENSG00000243304 SORD CCDC117 BHLHE41 CTNNA1-AS1 SRSF8 C2orf76
TRMT10A CSRP2 ENSG00000260352 LOC124900320 ENSG00000213885 ENSG00000225259 PSORS1C1 SMIM5 LOC124904152 CCNYL1 FMO1 NDOR1 ATP23 PRIM2 ENSG00000268266 TMLHE POLR2F-AS1 ENSG00000280426 TMEM101 LRRC58 ENSG00000236617 SNAP91 ENSG00000269741 TOMM70 SLC37A3
INPP5E SOCS2 BCAT2 LRFN5 PLEKHA7 PPM1K-DT RRP8 ENSG00000229161 PDF TRIM65 PSMG2 PEX2 CHST11 U2SURP-AS1 ZNF227 KCNA2 MYMX STAT4 ID4 TMEM266 ELP5 ZNF800 LOC100288172 SYT6 HNRNPKP3
WDHD1 SUV39H2 ARHGAP30 TMPRSS12 AC023509.3 ENSG00000259709 MDGA2 ENSG00000204055 MARCHF8 TMTC3 SPPL2C AL359649.1 RNF149 TRA2A ENSG00000256514 PLPPR2 ENSG00000233565 TMTC4 ENSG00000248955 HMGN2P22 SELENOF MVK C2orf92 PCDH7 PACSIN3
TRAF2 IL1RAP ZC4H2 COPG2 FBXO17 CCDC136 AL360012.1 AC012531.1 INAVA ENSG00000217178 SERPINE2 ENSG00000258503 AC027279.2 NAV3 NEK7 ZBTB47 SRRM2-AS1 NKAPP1 ENSG00000276678 LOC124900309 C18orf32 RFKP2 RTEL1-TNFRSF6B ENSG00000257252 ENSG00000219088
GPC5-AS1 LOC105370792 ENSG00000249650 RNVU1-2 HOXB2 BST2 RPS27L MAP6 SDC2 LOC105375844 LNC-LBCS ENSG00000234927 FGF12-AS2 HOXA7 HPD VEPH1 CHMP7 ENSG00000272277 IL32 AP003068.1 AL021707.3 TRAJ56 ARVCF AC013451.2 CD70
TAF1D APP-DT EIF1AX LINC01638 MAP3K9-DT AL161785.3 MTERF4 USP3-AS1 BOP1 RUBCN TLCD1 TMEM51-AS1 AQP4 DNAJC1 DHDDS RHOBTB2-AS1 TBPL1 WDR86-AS1 LOC101927018 NID1 ENSG00000264187 ZNF521 TGFB2 RRAGB ADRB1
ENSG00000257520 TMBIM1 SLC17A7 ANP32A ZNF426 ENSG00000257681 ENSG00000223650 AGAP5 NUP160 PRIMA1 RAD9B RAB5B CEBPB-AS1 ZNF577 ENSG00000226133 SEC61B PITPNM2 AC027031.2 ANO8 PRR5L DYRK1A CTDP1 DIS3L2 BBS9 ENSG00000273297
ZNF696 BHLHE22-AS1 UBAP2 ENSG00000231150 MFF ATF7IP2 MTND4LP24 ENSG00000227604 ENSG00000266707 FAR2 SLIRP ACVR1 ENSG00000279244 PTK2B FLOT1 ENSG00000269954 ENSG00000261227 NPAP1 ZC3H7A GTPBP8 CERS4 RNU6-759P CASKIN1 KCNK4-CATSPERZ TBCA
LINC02837 ARMC3 ENSG00000280170 AC103739.1 ENSG00000223813 LARGE1 AC022447.3 SNHG31 CYTL1 LOC124904642 GGH PRSS21 MTCL1 CTU2 MAN2A2 MIR4520-2 ZNF224 GFOD2 RNF24 MIR345 ENSG00000279601 ATP6V0B LRRC9 AC124283.1 FABP5
NRGN ENSG00000259235 FEZ2 HIBCH LRRC61 HR SLC39A2 MRGPRE MAGIX SF3B6 NPY1R SLC16A13 CXCL3 ENSG00000267321 ENSG00000279792 SEPTIN4-AS1 TIMM17A IGLV9-49 SLC1A4 PAM CDC42 FAUP4 OTC GH1 TTF2
LRRC8B COL6A3 RPL32P1 SOX7 CNKSR1 ENSG00000225979 RARS1 ENSG00000277922 SOX2 RPRD2 MAPK6-DT ENSG00000254554 ZBED4 RNU6-433P EDN2 ENSG00000272205 NEK10 ZNF503-AS2 EIF2B1 REM2 PTEN THAP12P3 EFCAB14 CEMIP2 MINK1
LINC02199 PTTG1IP2 SLC39A8 TYW5 ZNF490 TBR1 RNU2-2 IDH2 ZPR1 ZACN ENSG00000260123 ITPKA PDCD11 FLJ12825 PRCD FAT1 ENSG00000268858 PCSK6 MC1R STXBP1 ENSG00000255872 PRELID1P1 TTL ENSG00000226781 ENSG00000229498
FBXW11 SLC9A3P2 LOC124903670 NRAS ADAM29 DNAJB4 CCDC88B NAA35 MAP7D3 A2M-AS1 TECPR1 TM4SF19 STK25 CDH5 CECR3 AC026368.1 ARCN1 ENSG00000264970 ENSG00000282836 B3GALNT2 PRDX5 GLIPR1L1 ENSG00000228755 RHEBL1 NKIRAS2
ENSG00000250914 SAMD11 YWHAE POM121L2 ADA PABIR1 AC036176.3 GUSBP5 ENSG00000266718 NMUR2 ENSG00000271443 RLN3 PVR RNA5SP237 LOC107984807 TSEN2 MEGF9 COG1 DNAJC24 CASC18 BRI3P2 LINC02506 AP3S1 CENPK AGFG2
IRGQ FASTK C16orf89 ENSG00000229388 ST7L DPYD EFCAB6 PATZ1 ENSG00000235785 HACD1 RHOH ZNF281 MRPS14 AC013356.2 AC005757.1 AC090559.2 ENSG00000283515 LINC00327 PNPLA7 EFHD2 ENSG00000263884 CSF2RB CISH GRAMD1A SEC23IP
NKPD1 LGMN TMEM161A NMT1 MON2 ENSG00000271138 NEK1 CREB3 CEP44 LINC02090 PKP4-AS1 FARP2 MXRA7 AC092422.1 AC018809.2 ENSG00000198106 EP300 AC010336.1 PAGR1 RBM18 RASGRP3 PPEF1 WSCD2 GABRA4 FBXO47
ESS2 CNTN2 SNAPC4 GABRE ENSG00000272869 AMZ2P1 APBA2 LINC01271 LACTB2 CEMIP FBXL18 ASB13 PERM1 C11orf98 MCFD2 ENSG00000261575 MOXD1 SOX9 TERF2 ENSG00000255073 BMP8A MIR3181 TMEM187 CCDC17 ENSG00000234775
LINC02168 SIK3 TINAGL1 LARP6 GPS2 TRGV5 AC005912.2 MAN1A2 PKP4 KCTD5 ACOT7 CLN5 TCEAL4 TMEM177 PROZ ENSG00000280177 ARID1B RPS13 IL6R LINC01635 SPAG9 AC027682.6 IRX5 CUL4A AC011676.1
NPRL2 AC245100.1 CNGA1 GCLM KRTCAP2 ENSG00000227543 LOC101926948 MIPEPP3 AC009061.1 AHR EBI3 MCAM CCDC14 ENSG00000265897 RIOX1 SGSM2 AGBL1 C8orf33 ROR1 FUT1 ZNF416 DHRS4-AS1 AL110292.1 ENSG00000272438 TMEM26-AS1
TTC4 AL121672.3 BEX4 SLC35F2 TVP23C THY1 UFL1 TRAV2 ALG14 AC106799.1 CCDC127 MCAT AL121989.1 LINC00330 ENSG00000283117 PFDN4 ATPSCKMT N4BP2 PVALEF LENG8 EFR3B ENSG00000142539 SYMPK ZNF764 LINC02901
TRMT10B OLA1 CPN1 SCAMP2 SC5D PCDHGA11 SIGLECL1 DLG1-AS1 SLC35E2B AC004080.1 FAM168B STT3A-AS1 CDA SLC7A6OS ENSG00000271013 LRIT1 LOC124904546 PRAG1 MKRN1 ZNF189 RNF187 CCDC82 FGD2 ZNF232-AS1 PIH1D1
MILIP PCOLCE SLC9A7P1 IQGAP3 ERF ENSG00000112541 ENSG00000279036 SLC7A6 RPUSD3 SF3A3 ENSG00000242162 ENSG00000277469 VCPKMT DUS2 GPS1 ZNF510 FAM43A SSBP3P5 TRAV13-1 CEP97 PMFBP1 TRAPPC1 SAMTOR INCA1 ENSG00000227702
AUP1 CYYR1-AS1 GNAL SIKE1 ENSG00000281808 SCARNA17 TTLL7 CLCNKA CPED1 PXT1 LINC00612 B4GALT3 SPCS1 AC012615.4 WRNIP1 LRAT AAMDC PDZRN4 KANSL2 RXFP4 CDC34 PUDPP3 LINC01144 TMEM185B MPRIP
DLG5 NODAL MRPL46 FAM88B LINC02043 CLU SERTM1 RBBP8P1 DYNC2I2 C17orf67 ENSG00000270024 SLC15A3 ENSG00000214559 CRIP1 AC011498.2 NFATC3 TRAP1 AC104662.2 ENSG00000259652 HMBS PPP1R35-AS1 AC011510.1 TMEM245 ENSG00000224063 TOMM34
IL10RB KCNIP2-AS1 LOC105374989 IFT74 FMR1-AS1 ENSG00000283142 UCHL3 ZNF630 OAZ2 LAMP2 YOD1 ENSG00000261420 ENSG00000254286 MIR6835 MIR6165 SNAPC5 AL136360.2 CNEP1R1 ENSG00000273340 MPV17 ENSG00000256028 FAM216A FDPS ADRA1B HLA-DMA
LRRCC1 CNOT6L ATP2A3 DLX4 NDNF FCHSD1 RWDD2B LOC100130357 ENSG00000235742 YWHAB AL355297.3 PYGO2 ACP4 TM6SF1 COX10 MME SP8 AC068790.6 SCAI SNORA24 INTS4 CCDC159 DACT3-AS1 HMCN1 METAP1
ASXL1 ACAP2 AC006026.3 PHYHIP ENSG00000227236 CORO6 ENSG00000213376 KIF17 LINC01550 TRIM25 ENSG00000235746 PGM2L1 GOLGA8B DNMT1 NKX6-1 EIF4G1 ENSG00000064489 LOC647132 PMVK RWDD3-DT CHEK1 SEH1L RNVU1-4 CHM THSD7B
CD9 AC023034.2 TNNT1 SPECC1-DT ENSG00000223791 LOC107986837 TTLL2 EEF1A2 AC127024.2 PDS5A ADD1 HNRNPDL U2SURP TBC1D8-AS1 CBX7 IGLV11-55 LINC02011 AC000403.1 RPS28 EIF2S1 DHX8 ENSG00000248215 RNF139-DT MUS81 MFRP
PIGQ CCM2 KLK4 PDCL3P6 SEC14L1 AL928921.1 DNAJC19 AC026691.1 HNRNPUL2 EFCAB10-AS1 LINC02609 TMEM50A LOXL2 IFRD1 ZNF501 FOXRED2 DDX51 EXOC3 ENSG00000213076 VSNL1 CDHR1 KATNBL1 NCOA3 ANTKMT AC096649.1
FOXB1 PCDHAC2 ENSG00000250900 HOXB8 CREB1 STX12 AP003306.2 GHRLOS SLC23A1 ENSG00000212127 USP24 FGF23 CLCN5 FRG1 HSD17B3 LOC105371899 CDCA3 PLSCR4 SEC11C ST13P19 MSMP EEF1E1 ENSG00000224027 KATNB1 ZNF106
HMGA1 TNFRSF19 ENPP7P10 GRID2 GBX1 LINC01305 NUDT8 AL359258.2 MZT1 C5orf24 TSNAX-DISC1 AC021016.2 AHCTF1 HUNK PLXDC2 SNORD9 KCNQ4 CCN3 AC008572.1 AL450992.1 SHLD2 CARD14 SLC22A11 ENSG00000258325 ZHX1
MPV17L2 ENSG00000266989 GPR156 SHC3 CCDC77 SEPTIN6 ENSG00000255330 ENSG00000228737 ZSCAN29 UBC SLIT1 CCDC170 CNOT6 ZDHHC1P1 FAAP24 JAM3 H2BC10 LOC100422519 GPI TMEM274P IGLV3-19 EIF1AD SFXN3 PRPF18 CYP24A1
FBXW2 SCCPDH RPAIN AC011468.5 ENSG00000237027 AC061709.2 LLGL1 DZANK1 MAPKAP1 DDB1 ZNF688 DIPK2A NPPB ETV2 GALNT2 DNAJB1 ENSG00000233891 BX470209.2 DDIAS NOP2 PGAM1 COPS5P2 ENSG00000245904 DYDC2 NR3C1
TMEM128 PKM POC5 ENSG00000270598 CENPC ENSG00000239443 ENSG00000231588 CDH20 UMPS DLG3 MAT1A GTF2A2 RRAS2 ARL14EP ZSCAN5A-AS1 SLC12A9 RNA5SP283 FAM169BP XPO4 ZSCAN30 ENSG00000250343 ENSG00000226976 SYK GRID1 ZNF793
AC115102.1 LINC01010 RPS6P10 ISY1-RAB43 CNDP2 FBN1-DT ESF1 FLVCR1 H3C4 ARHGAP19-SLIT1 RAB10 ENSG00000249490 ITPKC ADAMTS19 CEMP1 GPATCH8 ATP5MG TMOD1 AC124067.4 TIAM2 CDC20 ENSG00000244167 ZNF691-DT BABAM1 CD320
GNL3LP1 SURF6 TFPI2 ENSG00000270090 ENSG00000230204 PHLDA3 CENPN SNHG32 ENSG00000228274 HAUS1 AC004895.1 UMOD CTSC LOC100505942 CLCN3 WIPF2 KRT8P32 SNAPC3 RN7SL68P PSMC4 ANKRD44 KLF3 DKK1 USP27X-DT SPMIP4
ENSG00000230021 GCNT1 DDX25 IFT25 GPC1-AS1 ENSG00000277288 ITPA RAD17 ENSG00000250448 MAPK8IP2 AC092117.1 ZNF619 AC068473.2 TP53I3 IGLV4-69 PSAPL1 RELA ENSG00000250634 BUD23 ENSG00000259130 CX3CL1 ZNF514 SDR42E1 LAPTM4A FTL
AC025442.1 AC092590.1 IGFBP3 AC011815.1 AC019349.1 BTN2A3P TCEAL9 TCF3 ENSG00000267174 ENSG00000258033 ENSG00000232857 KRT8P50 ACY1 LRRC2 RPL6P21 AL592435.2 KLHL35 OPN3 ENSG00000278863 AC125494.1 SLC27A2 ENSG00000255104 UCHL5 PDIA5 ENSG00000277553
CYB561 ENSG00000260000 ENSG00000228238 LYSMD4 TRMT11 ENSG00000234967 CACNB3 FBXL8 CASC11 ANGPTL4 GOLM1 COPS2 ENSG00000279166 HERPUD1 MAHAC HOTAIR ACTA1 RAB3GAP2 POLR2J SPACA6 ENSG00000262633 ARHGEF1 ENSG00000236153 ENSG00000248121 SLC12A1
PSD2-AS1 RPL5P1 SOCS1 B3GNT4 AL137060.3 TWSG1 FAM120AOS PRRT1 LDB1 FOXC1 EPOR KDM6A C3orf36 CTU1 LINC02525 ENSG00000278041 MIAT ZSCAN16 EPC1 ENSG00000227803 KCNK7 AC040174.1 MX1 EML2 PSMC1
HILPDA ATXN7L2 AC211433.2 SLC30A8 ENSG00000205534 LOC100287808 NFAT5 ARID3B ENSG00000232768 FRMD6-AS1 DCAF12 ZHX1-C8orf76 AC090844.2 ACOX1 DCDC2 RPP40 RFX3 SLC20A2 HPN PCGF3 GSTA4 LINC02981 ENSG00000248238 MIR324 CTSZ
TRAPPC12 AVPR1A TWNK FBRS SLC7A3 RUVBL1 PEA15 LRRIQ3 ENSG00000261487 ENSG00000215165 ENSG00000227857 BMPR2 NANP MN1 SLC35B3 TVP23C-CDRT4 HDIP1 ENSG00000260209 COQ3 MYOZ2 AC242426.3 FAM91A1 DPF1 CAB39 PIWIL4-AS1
SCPEP1 TBC1D24 ZNF143 ENSG00000277479 ENSG00000279212 PRSS48 ZSCAN18 MAPKBP1 CTPS1 ENSG00000279781 PPIAP68 DSN1 AC005224.1 ENSG00000248275 TRAF1 APBA1 C19orf48P GRIA2 ESRP1 ENSG00000214646 TCF19 PCGF6 NSG2 CRACR2A NME7
ENSG00000245552 MEPCE GUSB NCAPD2 ENSG00000267526 EPSTI1 FIBCD1 NCK1-DT AL355483.2 RNU7-11P MARK4 SH3TC1 TINF2 LCDR PARN GORAB-AS1 LINC-PINT NUDT18 H1-6 AC022034.4 PPP1R35 OFD1P17 IRF8 TP53 AC034102.6
LDLRAD2 BOC UNC50 TMEM231 SCAND3-AS1 ADRM1 STK38 IPO13 TEX13D SMIM32 AF131216.4 GANC NEUID PTGS2 LIF-AS2 AC021188.1 CHCHD4 VTI1A ZNF639 ENSG00000283108 MYO15A CHD9 RABGEF1 CSNK1D LOC101928796
PGGHG ARSI BRD4 CDK10 TM2D2 LHFPL2 ENSG00000245112 KRT8P41 AC008992.1 ENSG00000270780 PSEN1 MAST2 TNFRSF10C CXCL16 TMEM131 RIT2 AL133215.3 BCAR1 RPL13AP14 ZNF670-ZNF695 RPLP2 WDR4 RNF114 PTRH2 CASP7
LINC01925 ZNF473 GAN P4HA2 LINC01132 LNCMB1 CRYZ GLRA3 MKNK1 AC068790.2 BCDIN3D-AS1 TNFRSF14 CCDC169 LINC01586 HNF1B STX17 CENPE BLOC1S2 PEG10 ENDOV ADD2 RNVU1-23 SLC51A TRIB1 FXR1
ENSG00000250600 ENSG00000280345 NRN1 P4HA1 RBM23 ENSG00000248235 TRNAU1AP UMAD1 TTC23L-AS1 RPS23 PAF1 HERC1 ENSG00000260443 PPP3CC RGS2 AC012317.1 AL591643.1 LOC105371993 JPH1 ARHGEF38 LINC02739 WASHC2C PAFAH1B1 NCKAP1 SNORA17A
ATF6B TNFAIP1 GAD2 PRRC2A PCF11 DMKN MEX3D MAN2B1 RCE1 AL355483.1 ENSG00000231207 ENSG00000273331 DNAAF1 B4GALNT1 TST SNHG4 TMPOP2 CRPPA ENSG00000249141 IVNS1ABP RCC1L LOC100129422 LOC101927687 AC021242.3 ZNF263
AC022113.1 DPM2 ONECUT3 MIR4512 AC118754.2 HDAC10 BTN3A3 CERS5 ENSG00000242759 ENSG00000237025 CERS2 ENSG00000243022 ENSG00000248491 PKD2 ENSG00000258677 TTC24 ITIH5 ZNF302 AC055811.3 CAMTA2 RTTN ATP11B CRYBB3 NUS1 TNFAIP8
SEMA4B KPNA4P1 NAT10 ENSG00000214796 HTRA3 CNIH2 SF3A1 CFAP97 RPL29P34 RNU6ATAC LOC124904411 CAPN10-DT ZNF692 ENSG00000216412 ENSG00000152926 STARD5 AFG3L1P ADCK5 VTI1B NINJ2 NPDC1 AIFM2 AC024614.4 PCSK2 LINC01623
PSMB5 RCBTB1 EPN3 MEF2A PPP1R7 FLJ13224 MMEL1 ENSG00000217566 TTC33 MRPS25 EMX2OS ENSG00000230955 AC009163.6 PTGS1 ENSG00000269476 BRAT1 DYNC1LI2-DT UBA5 RAB38 DDX43P3 PGP GLRA1 TRBV8-1 ENSG00000228398 RNU6-312P
OLFM2 TRIP4 EXOSC5 ENSG00000279526 SLC35D1 LFNG OTUD3 MYNN MIR4288 AAAS RPS9 CBR1 PCGF2 NDUFV1-DT RAD21 ENSG00000261084 FBXW7 SORD2P LOC124901525 AC025165.4 AL138831.2 ZNF311 MSC-AS1 ENSG00000225969 TLR4
EHBP1L1 GDF5 RORB GSAP MDGA1 ENSG00000232104 TSC22D1-AS1 MTCP1 BICDL1 TUNAR SLC6A6 LAPTM4B BZW2 ENSG00000269961 ATP6V1B1-AS1 AC020900.1 ST3GAL5 SNX10-AS1 PRRT4 FAM21EP RAB1A SLC1A1 PRKAG2 APEX2 GRK3
OSBPL8 KBTBD8 FRMPD4 SCARB2 TFRC AL590787.1 TMEM208 KCNK13 B4GALT4 ZC3H12A MIRLET7IHG ELK3 ALKBH4 ANKRD36B ACYP2 ENSG00000230992 ENSG00000224579 SUN1 UBQLN1-AS1 AC093620.1 TMEM125 AC005779.2 P2RX5 BNIPL MITD1
KRT17 ENSG00000253853 KLK10 ARF4 ENSG00000203363 MYLK UBXN7 MAP3K12 PHC2 ENSG00000239523 LMOD1 FLG-AS1 AL157414.1 AC099524.1 ENSG00000233644 CARMIL3 SMIM29 PA2G4 CGRRF1 SYTL4 PRSS12 FMR1NB ARHGEF18 ANKRD13C-DT PDE4D
ISOC1 CCNO-DT AC254633.1 CTNNBIP1-AS1 AC133919.1 ENSG00000119812 AC008734.2 ADAMTSL4 SRPK2P1 ENSG00000226987 RANBP17 PHACTR2 CD74 FRG1HP DIPK1B MTNAP1 YARS1 FURIN GOLGA7 AC242426.2 TRBV12-4 AC091736.1 SPAST HAVCR2 ENSG00000206145
RNU5E-4P HNRNPU ENSG00000267432 CHKB-CPT1B AQR GSN TUBB4B ENSG00000233797 TBX18 DDB2 ENSG00000223734 LOC105372710 ZNF511 TMEM30A-DT NAMPTP3 DNAJC28 NRTN CFAP251 ZNF616 MMS19 SLC35F3 OSTF1 ATR AC091946.1 EPHX1
RSPO2 SPMIP1 ATP5PO FAM217A ENSG00000279971 ENSG00000233347 KRAS GALNT16 RNA5SP280 SAMD15 LANCL3 ENSG00000283485 TAF7 SON RBBP9 ENSG00000253810 SNX30-DT IFFO2 ADAMTSL1 LINC01686 PRKCD SF3B5 AC012306.2 SPOUT1 RHOBTB3
RPL11 SLC16A4 MIR3180-5 hsa-mir-423 BICD2 PURB DRC2 ODAD2 GABRG3 BNC2 SNX29 ACP6 SCAF8 OBI1-AS1 HEXB ENSG00000234811 CADM2 CHRNB4 NAT9 SYN3 PHF12 RBM28 NEURL1 CXCL1 C11orf86
ID3 VMA22 AP002478.2 PCDHB2 MTX3 ENSG00000278822 SCAMP5 SERPINB6 ADGRE5 EIF4H GOLGB1 PCSK1 TRAM1L1 SH3PXD2A-AS1 RPL7L1 ENSG00000270228 ENSG00000232454 LARP1B TCERG1L MSANTD1 FNDC4 ENSG00000237601 LPAR1 PRICKLE2 MXD4
ENSG00000260924 EEIG2 ENSG00000235554 ARHGAP11B-DT BOD1L1 HCFC1R1 DYNC2LI1 AP005901.2 EBF3 SYPL1 LTBP1 LINS1 EFCAB7 MHENCR APOE TGILR LOC102723566 GUK1 LINC00945 DPY19L3-DT ENSG00000275106 THADA PAICS RNU6-2 CAPN8
SLC6A17 ENSG00000238220 DYNLRB1 LOC101927993 ZNF436 HSPA14 ABCG4 ATP6V1A CAMTA1 SORT1 AC093523.1 MCRS1 ENSG00000262953 RBMXL1 COL21A1 AP003717.1 ZNF749 EDN1 MAP3K4 ENSG00000262001 PRC1 LYNX1 P4HB MTOR PCNX4-DT
LONP2 SREK1IP1 TUT7 CCNA1 GTF2E2 MSL3P1 PHF19 SP100 DELE1 FAM163A ENSG00000267497 NDEL1 PCBP2 KANSL1 RNF44 RNA5SP219 TET2 CAMSAP2 TRAPPC3L LY6G5C SLC71A3P PHTF1 POMGNT1 UBXN8 BLTP2
TTC7A CDK6-AS1 SLCO5A1 AC104564.5 TNRC6C-AS1 NUP188 MRPL4 AEN LINC00472 LOC339298 FCMR CTSF ENSG00000273269 UTRN ENSG00000235911 IGF2BP1 PSG4 N4BP2L2 NCKAP5 SUCLG2 LOC105375344 METTL4 AL353708.3 AL353801.3 RN7SKP297
LRRC1 LOC400026 ZNF518A ENSG00000283411 DAAM2 TPPP CDT1 THAP11 AL008721.2 RPS2P16 TDP1 RNF157-AS1 ZNF528 CEP164 PNPLA2 AL592071.1 ENSG00000248996 TYRO3 EREG CIMIP6 AC130371.1 GPRC5D BTBD7P2 AC005618.2 NME1
RN7SKP134 ILDR1 ENSG00000244153 AC009812.1 CEBPE CCL3-AS1 NOL11 ENSG00000227195 COLGALT1 B3GALT5-AS1 BFAR TMEM61 CHST8 ENSG00000235042 PABPC5 ZNF219 CEBPB HSDL1 GPD1 SNORA71E RHOQ NGEF GRK1 CA13 LINC02590
IGLV1-40 FAM131B TMEM219 PSMB7 CEACAM7 TMEM117 TIA1 FAM135A PHB2 ENSG00000283525 ZNF575 ENSG00000263020 SELENON CIDEB ENTPD3-AS1 ENSG00000264538 REEP4 SHKBP1 LINC02080 CCDC66 CEP295 LINC00886 HIGD2B CNTNAP4 ANKRD31
ENSG00000231079 AC133919.2 SEMA3D GLIPR2 HYKK UVSSA AL353771.1 ANKRD28 BMP3 LOC100507053 ALOX5 SLC60A2P1 AP000347.2 ZNF8-ERVK3-1 INPPL1 SLC48A1 HMX3 SGPP1 PHLDA2 AL360169.1 ENSG00000244286 CORO7 AL139241.1 EXT1 MIR3681HG

Factor: ZBTB48 (zinc finger and BTB domain containing 48)
